Organism: Homo sapiens
Source: ChEA3 tissue library, upper GI
Content: genes co-expressed with the factor in samples of this tissue

Co-expressed genes (300):
NEU4 CDX2 AC005838.2 CTC-344H19.6 RP5-1061H20.3 SLC6A7 CHAT TMEM72 URAD GAL3ST2 MUC2 RP11-47A17.2 SOWAHA RP11-434H6.2 ZNF511-PRAP1 NXPE1 SPMAP2L ZNF965P RXFP4 KB-1247B1.1 FOXE3 RP11-578F21.6 CA7 SRD5A3P1 AC024060.1
MYO7B RBMXL3 GSG1L NXPE4 ELOA2 SDHDP2 RP11-382N13.3 HIRAP1 RP11-697N18.2 ATOH1 ALG1L8P CCDC92B RPS3P2 DUSP8P2 PRB1 AC104073.1 KCNA6 CDC42EP3P1 PCDH8P1 BCRP8 MYL6BP1 AC017028.1 GPT RP11-241M13.2 PVRIG2P
UGT1A13P CHCHD4P4 RP5-998G20.1 FKBP1AP2 PCK1 RP11-77K12.1 RP11-148O7.2 ITIH3 FAM47A AC129492.1 KIR3DS1 WNK2 H3-4 GRIN1 RP11-15J10.9 TRBV29OR9-2 RP11-7G12.2 RP11-95J11.1 CEACAM16 YR211F11.2 AMN RP11-328P23.3 RP11-43P8.2 RP11-212F11.1 AC092384.1
DDI1 LGALS4 AGGF1P6 DISP2 AC018867.1 RP11-451H23.1 ABCG8 FCGBP TMEM238 OAZ2 TUBAL3 SLC32A1 ANGPTL8 RP11-172C16.5 DGKQ AC096649.1 SP8 GP9 RP11-560G2.2 NRSN1 CTB-25J19.1 RP11-613E4.4 RP11-62C3.10 MTCO3P9 REPS2
YTHDF1P1 DADB-127H9.10 DGKZP1 RETNLB WFDC6 GUSBP8 UGT1A9 HAND1 PHGR1 HTATSF1P2 PROB1 RP11-440E5.1 STUM AIFM3 RP11-407N17.2 KCNJ9 RP11-641C17.1 SPACA4 OMP CTAGE14P RP11-823P9.3 ARHGEF10L HOXA11 KLK15 RP11-141C7.3
MYO1D CTD-3222D19.2 TYRO3P OR2A13P RP11-795J1.2 RP11-172C16.4 RP11-343B22.2 RP4-659I19.1 AJM1 FOXD2 TFAP2E CES3 LEFTY1 RP11-349G13.3 RP11-255H23.5 ABR PADI2 RP11-346C16.2 NPY4R CDHR1 PPP2R2DP1 PTGDR H2AZP6 LLGL2 C17orf100
ACSS2 NHERF4 ZFHX3 MYH14 ANKRD30BL SNRNP70 RP11-12J10.3 VIPR1 EIF4HP2 RNF113B SKOR2 CAPN15 GULOP USP35 LETM1P2 UBE2FP1 LA16C-360H6.2 VPS51 ZIC3 RPL35AP30 NRARP CDSN ATP2A3 RP11-1007J8.1 BICDL2
AGGF1P2 CTD-2547E10.3 HSD11B2 CTD-2012J19.1 PRELID1P3 RP11-314N13.10 TPM3P7 RAB19 THEM6 CC2D1A SBF1P1 TRAJ33 AC024937.4 TRPM4 NOTCH1 RP11-379I19.2 RP11-780M14.1 CCDC87 SDHAP1 SLC25A6P3 NEURL1 RP11-678G14.5 CCNJP2 TNFRSF14 SH3GL1P2
EPPK1 RP11-807H22.6 RP11-476C8.2 KCNV2 RP11-357K9.2 MYO9B ATF4P3 RNF186 ANO7 DUX4L9 BUB1P1 RP11-110J1.2 IL17RE MPST AC114812.5 HMGA1P2 RP4-800G7.3 RP11-443P15.2 ADCY6 EPS8L3 HOXC12 RP11-169D4.4 BAIAP2L2 MAB21L2 NXPE2
SPIRE2 RP11-208G20.3 PCNAP1 MYO1A RP11-424M22.1 SATB2 RP11-497H16.5 AC009299.5 CTD-2266L18.1 SLC34A3 FAM27B ZZEF1 MLEC AC133644.3 LDHD MOGAT2 TRPM5 RP11-80H5.5 LRRC26 HNRNPUL2-BSCL2 ZNRF2 DTX2P1 CLDN3 RP11-354B3.1 ITPKA
RP11-181D18.4 CFTR BEST2 TNRC18 RP11-157L3.10 GAPDHP27 CROCC ENTPD8 TRIM15 RABL6 ARL2BPP7 RP4-775C13.2 WFDC13 MS4A12 BTF3P12 ZBTB7A GNG10P1 MUC5B CHP2 MROH1 KRT19P6 MICAL3 RP11-525G12.1 GPA33 LONRF3
RP11-666F17.2 SACK1E ITM2C REXO1 CTC-398G3.6 CRACR2B KIFC2 ESRRA GAK RPEP3 RP11-178C3.8 NAPRT TEP1 EFNA2 GJB1 DDTP1 ACADS AC019206.1 FRMPD2B GPR75-ASB3 HLA-W CEP170B RP11-49C9.2 RP11-131O15.2 HR

Transcription factor: CDX1 (caudal type homeobox 1)
